microRNA set: Fam57a
Species: Mus musculus
Database: miEAA, miRTarBase mature

microRNAs (2):
- mmu-miR-34b-5p
- mmu-miR-223-3p
